GATA3 (GATA binding protein 3)
Homo sapiens, TransmiR v3, literature

Activated microRNAs (5):
- hsa-mir-125a: PMID 26424054
- hsa-mir-138-1: PMID 25339353
- hsa-mir-138-2: PMID 25339353
- hsa-mir-29b: PMID 27589684
- hsa-mir-455: MCF7;MDA-MB-231, ChIP, Luciferase reporter assay; PMID 31492753

Repressed microRNAs (3):
- hsa-mir-200a: feedback loop; PMID 21403400
- hsa-mir-200b: PMID 21403400
- hsa-mir-200c: PMID 21403400
